Noonan syndrome-like disorder with loose anagen hair 2
Xenopus tropicalis, Alliance of Genome Resources disease annotations

A Noonan syndrome-like disorder with loose anagen hair that has material basis in heterozygous mutation in the PPP1CB gene on chromosome 2p23.

Identifier: DOID:0080693
Synonyms: NSLH2; PPP1CB-RELATED CONDITION
Parent terms: is a Noonan syndrome-like disorder with loose anagen hair
Evidence codes: IEA electronic annotation

Associated genes (1):
- ppp1cb (protein phosphatase 1, catalytic subunit, beta isozyme): implicated via orthology, IEA based on PPP1CB (Hsa)
